Organism: Homo sapiens
Source: miEAA, miRTarBase mature

microRNAs (8):
- hsa-miR-5194
- hsa-miR-4710
- hsa-miR-6734-5p
- hsa-miR-1914-3p
- hsa-miR-423-5p
- hsa-miR-3184-5p
- hsa-miR-6825-5p
- hsa-miR-6738-5p

microRNA set: RIN3
